Organism: Xenopus laevis
Source: Gene Ontology annotations
Aspect: molecular function
Evidence codes: ISS sequence or structural similarity

Genes annotated directly (1):
- uba5.S: enables, ISS

GO term: UFM1 activating enzyme activity
Catalysis of the activation of the small ubiquitin-related modifier UFM1, through the formation of an ATP-dependent high-energy thiolester bond.
Identifier: GO:0071566
Parent terms: is a ubiquitin-like modifier activating enzyme activity
